Phenotype: abolished cytogamy
Species: Schizosaccharomyces pombe
Database: PomBase single-locus phenotype annotations
Description: A cellular process phenotype in which cytogamy does not occur. Cytogamy is the process that creates a single cell from two cells of complementary mating types.
Identifier: FYPO:0003363
Synonyms: cytogamy abolished
Parent terms: is a abnormal cellular process

Genes whose perturbation gives this phenotype (3):
- cdc8 (tropomyosin): cdc8-S125P (amino_acid_mutation, Not assayed or wild type, microscopy) PMID:11952834; cdc8-27 (amino_acid_mutation, Not assayed or wild type, microscopy) PMID:11952834; cdc8-F41 (amino_acid_mutation, Not assayed or wild type, microscopy) PMID:11952834; 2 more
- cdc3 (profilin): cdc3-124 (amino_acid_mutation, Not assayed or wild type, microscopy) PMID:9490631
- fus1 (formin Fus1): fus1-B20 (unknown, Not assayed or wild type, microscopy) PMID:7791776
